# corneal fibroblast cell line

Organism: Homo sapiens
Source: Harmonizome dataset TISSUES Text-mining Tissue Protein Expression Evidence Scores
Set type: tissue
Association: protein-tissue associations from automated text-mining of biomedical literature
Measurement: association by text-mining

Genes (32):
DDIT4, GUK1, DPAGT1, LMAN1, RNGTT, GCDH, MMP14, SLC1A5, MAP1LC3B, PSEN2, CRYAB, ACKR1, MCM8, ABCB1, CASR, BECN1, MAP4, MMP7, DCN, CDC42, MAP2, HSP90AA1, RAC3, RAC1, TJP1,
LIG1, MAPT, NFKBIA, CCR5, LIG4, PARP1, BCHE
